Organism: Mus musculus
Source: Gene Ontology annotations
Aspect: biological process
Evidence codes: IEA electronic annotation; ISO sequence orthology

Genes annotated directly (4):
- Adnp (activity-dependent neuroprotective protein): involved in, ISO; IEA
- Chrna9 (cholinergic receptor, nicotinic, alpha polypeptide 9): involved in, ISO
- Ptger2 (prostaglandin E receptor 2 (subtype EP2)): involved in, ISO; IEA
- Selenos (selenoprotein S): involved in, IEA; ISO

Further genes annotated to more specific terms (83):
- Sirpb1b (signal-regulatory protein beta 1B)
- Tlr2 (toll-like receptor 2)
- Rgn (regucalcin)
- Sirpa (signal-regulatory protein alpha)
- Esr1 (estrogen receptor 1 (alpha))
- Tnf (tumor necrosis factor)
- Apoe (apolipoprotein E)
- Pkd2 (polycystin 2, transient receptor potential cation channel)
- Agxt2 (alanine-glyoxylate aminotransferase 2)
- Jak3 (Janus kinase 3)
- Sirpb1c (signal-regulatory protein beta 1C)
- Klrk1 (killer cell lectin-like receptor subfamily K, member 1)
- Klf2 (Kruppel-like transcription factor 2 (lung))
- Hsp90ab1 (heat shock protein 90 alpha (cytosolic), class B member 1)
- Crp (C-reactive protein, pentraxin-related)
- Ptk2b (PTK2 protein tyrosine kinase 2 beta)
- Pik3cb (phosphatidylinositol-4,5-bisphosphate 3-kinase catalytic subunit beta)
- Gla (galactosidase, alpha)
- Acvr2a (activin receptor IIA)
- Klf4 (Kruppel-like transcription factor 4 (gut))
- Akt1 (Akt serine/threonine kinase 1)
- Ptgs2 (prostaglandin-endoperoxide synthase 2)
- Gimap5 (GTPase, IMAP family member 5)
- Ticam1 (TIR domain containing adaptor molecule 1)
- Atp2b4 (ATPase, Ca++ transporting, plasma membrane 4)
- Agt (angiotensinogen)
- Rac1 (Rac family small GTPase 1)
- Asl (argininosuccinate lyase)
- Insr (insulin receptor)
- Tlr4 (toll-like receptor 4)
- Cx3cr1 (C-X3-C motif chemokine receptor 1)
- Aox1 (aldehyde oxidase 1)
- Arg2 (arginase type II)
- Clec7a (C-type lectin domain family 7, member a)
- Tlr6 (toll-like receptor 6)
- Acp5 (acid phosphatase 5, tartrate resistant)
- Ass1 (argininosuccinate synthetase 1)
- Epor (erythropoietin receptor)
- Sigmar1 (sigma non-opioid intracellular receptor 1)
- Icam1 (intercellular adhesion molecule 1)
- Cpeb1 (cytoplasmic polyadenylation element binding protein 1)
- Ptx3 (pentraxin related gene)
- Raet1b (retinoic acid early transcript beta)
- Ptgis (prostaglandin I2 (prostacyclin) synthase)
- Smpd3 (sphingomyelin phosphodiesterase 3, neutral)
- Wdr35 (WD repeat domain 35)
- Akt2 (Akt serine/threonine kinase 2)
- Il6 (interleukin 6)
- Zc3h12a (zinc finger CCCH type containing 12A)
- Cav1 (caveolin 1, caveolae protein)
- Ifng (interferon gamma)
- Il10 (interleukin 10)
- Sirpb1a (signal-regulatory protein beta 1A)
- Sod2 (superoxide dismutase 2, mitochondrial)
- App (amyloid beta precursor protein)
- Hrh1 (histamine receptor H1)
- Dynll1 (dynein light chain LC8-type 1)
- Ddah1 (dimethylarginine dimethylaminohydrolase 1)
- H2-M3 (histocompatibility 2, M region locus 3)
- Smad3 (SMAD family member 3)
- Itgb2 (integrin beta 2)
- Aif1 (allograft inflammatory factor 1)
- Npy (neuropeptide Y)
- Cd36 (CD36 molecule)
- Tspo (translocator protein)
- Ulbp1 (UL16 binding protein 1)
- Gimap3 (GTPase, IMAP family member 3)
- Igf1 (insulin-like growth factor 1)
- Mtor (mechanistic target of rapamycin kinase)
- Cd47 (CD47 antigen (Rh-related antigen, integrin-associated signal transducer))
- Nosip
- Khsrp (KH-type splicing regulatory protein)
- Oprm1 (opioid receptor, mu 1)
- Hsp90aa1 (heat shock protein 90, alpha (cytosolic), class A member 1)
- Clu (clusterin)
- Rock2 (Rho-associated coiled-coil containing protein kinase 2)
- Jak2 (Janus kinase 2)
- Il4 (interleukin 4)
- Nfatc3 (nuclear factor of activated T cells, cytoplasmic, calcineurin dependent 3)
- Dnm2 (dynamin 2)
- Tlr5 (toll-like receptor 5)
- Trpv1 (transient receptor potential cation channel, subfamily V, member 1)
- Il1b (interleukin 1 beta)

GO term: regulation of nitric oxide metabolic process
Any process that modulates the frequency, rate or extent of the chemical reactions and pathways involving nitric oxide, nitrogen monoxide (NO), a colorless gas only slightly soluble in water.
Identifier: GO:0080164
Parent terms: is a regulation of metabolic process
Regulates: regulates nitric oxide metabolic process
Child terms with annotated genes: regulation of nitric oxide biosynthetic process (83)
